GWAS Catalog SNP-Phenotype Associations
Organism: Homo sapiens
Source: Harmonizome
SNP-phenotype association p-values curated from published GWAS

IGL (Iron deficiency)
SHBG, MYOCD, CYP4B1 (Testosterone levels; is a quantification of testosterone, typically in serum. Testosterone is a steroid hormone. (Experimental Factor Ontology, EFO_0004908))
ABCC5 (Anterior chamber depth)
CDC42BPB, POLR1D (Large B-cell lymphoma)
ADH1B, ADH7, HELQ, NAA25, ADH1C (Upper aerodigestive tract cancers; disease cluster belonging to disease group cancer (Genetic Association Database))
APBA2, KAT2B (Response to mTOR inhibitor (rapamycin))
SLC45A2, TYR (Skin pigmentation; Coloration of the skin. (Experimental Factor Ontology, EFO_0003784))
TMEM258, ALG14, CNN3, LPGAT1, GPR61 (Stearic acid (18:0) plasma levels)
VAV3, LOC102723370, PTPN14 (Plasma thyroid-stimulating hormone levels)
KLKB1, CAND1.11, KCNH1 (Circulating vasoactive peptide levels)
GNAS, ANXA13 (Event-related brain oscillations; The measurement of wave-like oscillations of electric potential between parts of the brain recorded by EEG that are the result of a specific stimulus (Experimental Factor Ontology, EFO_0004358))
C11orf65 (Response to metformin in type 2 diabetes (glycemic))
ABCG8, ABO (Phytosterol levels)
MANCR (Neonatal lupus)
HERC2 (Blue vs. brown eyes; disease cluster belonging to disease group other (Genetic Association Database))
HNF1A (C-reactive protein levels)
IL2RA, HDAC9, TANK, PTPRB, LRIG1, TPO (Response to anti-retroviral therapy (ddI/d4T) in HIV-1 infection (Grade 3 peripheral neuropathy))
HLA-DPB1, HLA-DPA1, HLA-DQB2, TCF19, EHMT2, HLA-DQA2 (Chronic hepatitis B infection; INFLAMMATION of the LIVER in humans caused by HEPATITIS B VIRUS lasting six months or more. It is primarily transmitted by parenteral exposure, such as transfusion of contaminated blood or blood products, but can also be transmitted via sexual or intimate personal contact. (Experimental Factor Ontology, EFO_0004239))
ZNF516, TRA, SHANK2 (Renal transplant outcome; disease cluster belonging to disease group renal (Genetic Association Database))
OSBPL10, ATXN2, MAPK10 (Peripheral artery disease; An artery disease that is characterized by build up of plaque in the arteries that carry blood to your head, organs, and limbs. (Human Disease Ontology, DOID_0050830))
TNFSF15 (Serum IgA levels)
ALOX5AP, LOC102723542, PRPF18 (Adverse response to chemotherapy in breast cancer (alopecia) (cyclophosphamide+epirubicin+/-5FU))
DNAAF9 (IFN-related cytopenia)
GRIA1 (Asparaginase hypersensitivity in acute lymphoblastic leukemia)
HORMAD2, ATXN2L, ZMIZ1 (Inflammatory bowel disease (early onset); disease cluster belonging to disease group immune (Genetic Association Database))
SLC26A7, GPSM2, UBE4A, LGALS1, AHRR (Fat distribution (HIV))
RBM26 (Response to anti-TNF alpha therapy in inflammatory bowel disease)
TWIST1, ZFHX3, SPSB4, ALDH2 (Stroke (ischemic); disease cluster belonging to disease group cardiovascular (Genetic Association Database))
NCAM1 (Cardiac muscle measurement)
TNFRSF13B, ELL2, GCKR (Serum total protein level)
